# colorectal cancer

Organism: Homo sapiens
Source: Enrichr library OMIM Disease
Set type: genes associated with a disease
Resource: http://www.omim.org/downloads

Genes (40):
CCND1, EP300, PMS1, BUB1B, MSH2, TP53, PDGFRL, CRCS9, CRCS8, BAX, MSH6, PLA2G2A, MCC, CRCS6, DLC1, DCC, AKT1, APC, BRAF, CRCS11, TLR2, GREM1, SMAD7, POLD1, MLH1,
CRCS5, PMS2, TGFBR2, AXIN2, BUB1, FGFR3, FLCN, TLR4, MLH3, CRCS2, CRCS7, PIK3CA, NRAS, CHEK2, CTNNB1
